Organism: Gallus gallus
Source: Gene Ontology annotations
Aspect: molecular function
Evidence codes: IBA biological aspect of ancestor; IEA electronic annotation

Genes annotated directly (5):
- LPAR1: enables, IEA
- LPAR4: enables, IBA; IEA
- LPAR6: enables, IBA
- LPAR3: enables, IEA
- LPAR2: enables, IEA

GO term: lysophosphatidic acid receptor activity
Combining with the phospholipid derivative lysophosphatidic acid, and transmitting the signal across the membrane by activating an associated G-protein.
Identifier: GO:0070915
Synonyms: LPA receptor activity
Parent terms: is a bioactive lipid receptor activity
